TET3 (tet methylcytosine dioxygenase 3)
Homo sapiens, ChEA3 tissue library, circulatory

Content: genes co-expressed with the factor in samples of this tissue

Co-expressed genes (300):
OR52K3P ATXN1L HIVEP1 ERN1 ZCCHC2 EP300 CBL N4BP1 PRDM10 KMT2D BRPF3 LARP4B ATP2B3 ACR KDM2A CACHD1 SP110 OTUD4 ZNF532 MC5R RSAD2 CMPK2 HERC5 DDX60L ABCB11
SLC8A2 MX2 HSF5 DTX3L TEKT1 IFIT3 SMTNL1 MX1 TRIM14 DCLRE1CP1 IFIT1 CREBBP IFIH1 HSD3B2 CEACAM20 OAS2 SNAPC1 IFIT2 HELZ2 SMIM23 KLHL29 MIA-RAB4B EP400 PKD1P6 SRMS
OR7E115P IFI6 IFIT5 USP36 OAS3 GLI3 HERC6 RIGI GABRR2 DOT1L USP18 NHLH1 FUT7 CRTC3 TRPM1 EPSTI1 SRRM2 FRG2GP RP11-281B1.2 RP11-448N11.1 RPS15AP7 TUBB4BP6 UBR4 RP11-466G12.3 RP11-526I8.2
CTD-2535P7.1 RBM22P1 PARP12 ARID1A EPHA8 ADAR RP11-476C8.2 TECTA ZNF697 RP11-1319K7.1 RP11-195E2.2 TRAPPC10 RPL34P17 CRAMP1 SUPT20H RP11-232A1.2 RRH SP100 TRIM44 SETD5 FBXO39 PNPT1 USP42 FAM194C OR2K2
CDC42EP1 OAS1 TMF1P1 AFF3 OASL GJB4 NOTCH1 ZNF385A PARP9 LLNLR-304A6.2 DDI2 DASS-161H22.6 GAPDHP23 ZNF592 RNF213 RP4-641G12.3 RRP1B AC138969.4 ISG15 ANKLE2 RP1-102E24.6 GPR75 PLSCR1 NLRP9 CYP1A1
PLB1 DDX60 AFF4 NPBWR1 PAK2 SOX8 SMARCE1P7 RCOR1 DLC1 TDRD7 NUP214 NXF5 TRRAP CSRNP2 CTD-2233C11.3 SAMD9 SH2D4B SQSTM1 UNC5CL FAM193A ZCCHC14 CD274 ZNFX1 COL2A1 TUBB8P10
KIFC3 DHX33 VWA3A ZNF507 RP11-45J1.1 IFITM1 CTRB1 CTRB2 PML RTP4 CANX SRCAP RERE RP11-113K21.3 NLGN3 BAZ2A RPS20P23 RP11-1277A3.2 ETV7 PALM2AKAP2 MAU2 NOL4L PITPNM2 ZNF597 COX6CP11
CSRNP1 MIMS1 IRF7 FHL3 TUBB2BP1 PRSS51 HSD3B1 RP11-147I11.1 HOXD1 GAL3ST1 TRIM25 PATL1 KCNG3 GOLGA6B PLSCR2 IFNA20P MERTK BNIP5 ZBTB34 THEMIS2 KRT31 SAMHD1 NCOR2 CLCN6 CICP16
DIP2B TGIF2 GPATCH8 EIF2AK2 OLIG2 PABIR1 ZNF736P1Y OR10J3 DHX58 RP5-1055C14.6 HSD17B3 DENND4B VDAC3P1 ZNF318 AVPR2 USP6NL GNAT1 BLTP3A CLEC9A AC234582.2 DCAF12 MTHFD2P4 ZKSCAN2 LY75 RNF111
FOXJ3 FBRS LEFTY1 AMMECR1L HOXA3 GATAD2B IFI16 EN2 RP1-182O16.2 ZFP3 PARP10 ISLR2 MOSMO SLC12A7 LY6G6C OSBP SKI MAJIN SP6 SAMD4A BHLHA15 SHFL FILIP1L KDM2B LMTK2
PRRC2B NR3C2 RP11-108F13.2 PARP6 SLC9A8 SLC15A3 GTF2IP13 ATP6V0A2 PHF8 NCOA6 KAT6A GAK CREB3L2 GRIK4 PDS5A MYD88 AP5B1 CILP RP11-362M19.1 GOSR1 BCAN SPEN ZRSR2P1 NCBP3 ALG1L11P
DEFB136 TECPR2 IFNB1 ATE1OSP AC079325.5 NEURL3 SYNRG MATN1 TLK2 EPHA2 OLFM5P MLXIP BCOR MAML1 SLC6A13 TAP2 TASOR2 SEC24A ZC3H4 ZNF316 AVL9 KMT2B ALG2 OR7E26P MXRA5Y
